resistance to chemicals: increased (5-bromo-2'-deoxyuridine)
Saccharomyces cerevisiae S288C, Saccharomyces Genome Database phenotype annotations

Parent terms: is a resistance to chemicals: increased

Genes whose perturbation gives this phenotype (3):
- HAM1 (nucleoside triphosphate pyrophosphohydrolase HAM1): overexpression, classical genetics PMID:17899088
- SDT1 (nucleotidase): overexpression, classical genetics PMID:20352263
- VHT1 (Vht1p): overexpression, classical genetics PMID:20352263
